Organism: Homo sapiens
Source: CellMarker 2.0
Tissue: Pancreas
Condition: normal

Marker genes (5):
- BDCA-1: experiment (PMID 32988401)
- CD1A (CD1a molecule): reported as CD1; experiment (PMID 32988401)
- CD1C (CD1c molecule): experiment (PMID 34702715)
- CD34 (CD34 molecule): experiment (PMID 32988401)
- FCER1A (Fc epsilon receptor Ia): experiment (PMID 32988401)

Cell type: Dendritic cell, Pancreas
Cell Ontology: CL:0000451
Papers: Single-cell transcriptome analysis of tumor and stromal compartments of pancreatic ductal adenocarcinoma primary tumors and metastatic lesions. Genome medicine 2020 (PMID 32988401) | Single-cell sequencing unveils distinct immune microenvironments with CCR6-CCL20 crosstalk in human chronic pancreatitis. Gut 2021 (PMID 34702715)
